Organism: Homo sapiens
Source: Human Phenotype Ontology gene annotations

Genes with this phenotype in their diseases (2):
- GATA1 (GATA binding protein 1): Congenital erythropoietic porphyria (ORPHA:79277, frequent)
- UROS (uroporphyrinogen III synthase): congenital erythropoietic porphyria (OMIM:263700, 2/2); Congenital erythropoietic porphyria (ORPHA:79277, frequent)

Phenotype: Increased fecal coproporphyrin 1
Abnormally high concentration of coproporphyrin 1 in feces.
Identifier: HP:0033009
Synonyms: Elevated faecal coproporphyrin 1; Elevated fecal coproporphyrin 1; Elevated stool coproporphyrin 1; High faecal coproporphyrin 1; High fecal coproporphyrin 1; High stool coproporphyrin 1
Parent terms: is a Increased fecal porphyrin
